# bisindolylmaleimide i TTD 00002466

Organism: Homo sapiens
Source: Enrichr library DSigDB
Set type: genes related to a drug: targets, kinase assay hits, perturbation signatures and literature links
Resource: http://tanlab.ucdenver.edu/DSigDB/DSigDBv1.0/

Genes (27):
- CYP3A4 (cytochrome P450 family 3 subfamily A member 4)
- CHEK1 (checkpoint kinase 1)
- MAPK1 (mitogen-activated protein kinase 1)
- RECQL (RecQ like helicase)
- CDK1 (cyclin dependent kinase 1)
- AKT1 (AKT serine/threonine kinase 1)
- MAPK8 (mitogen-activated protein kinase 8)
- USP1 (ubiquitin specific peptidase 1)
- CCNB1 (cyclin B1)
- PRKCE (protein kinase C epsilon)
- AKT2 (AKT serine/threonine kinase 2)
- LCK (LCK proto-oncogene, Src family tyrosine kinase)
- CYP1A2 (cytochrome P450 family 1 subfamily A member 2)
- EHMT2 (euchromatic histone lysine methyltransferase 2)
- TDP1 (tyrosyl-DNA phosphodiesterase 1)
- MAPT (microtubule associated protein tau)
- GSK3B (glycogen synthase kinase 3 beta)
- MAPK14 (mitogen-activated protein kinase 14)
- MAPK11 (mitogen-activated protein kinase 11)
- SGK1 (serum/glucocorticoid regulated kinase 1)
- AKT3 (AKT serine/threonine kinase 3)
- PDPK1 (3-phosphoinositide dependent protein kinase 1)
- PRKCG (protein kinase C gamma)
- PRKCD (protein kinase C delta)
- ROCK1 (Rho associated coiled-coil containing protein kinase 1)
- MAPK12 (mitogen-activated protein kinase 12)
- PRKCZ (protein kinase C zeta)
